Organism: Homo sapiens
Source: DisGeNET, all sources
Class: Disease or Syndrome

Score below 0.1, mostly text-mined (6):
- ALB (albumin)
- CD63 (CD63 molecule)
- MAPK14 (mitogen-activated protein kinase 14)
- IL3 (interleukin 3)
- ENPP3 (ectonucleotide pyrophosphatase/phosphodiesterase 3)
- STAT6 (signal transducer and activator of transcription 6)

Disease: Birch pollen allergy
UMLS: C1739388
